# SMARCC2

Organism: Homo sapiens
Source: Harmonizome dataset NURSA Protein-Protein Interactions
Set type: interacting protein
Association: protein-protein associations by co-occurrence of proteins in complexes recovered using IP-MS
Measurement: protein complex by immuno-precipitation followed by mass spectrometry

SWI/SNF related, matrix associated, actin dependent regulator of chromatin, subfamily c, member 2. The protein encoded by this gene is a member of the SWI/SNF family of proteins, whose members display helicase and ATPase activities and which are thought to regulate transcription of certain genes by altering the chromatin structure around those genes. The encoded protein is part of the large ATP-dependent chromatin remodeling complex SNF/SWI and contains a predicted leucine zipper motif typical of many transcription factors. Alternatively spliced transcript variants encoding different isoforms have been found for this gene. [provided by RefSeq, Jul 2008] (NCBI Entrez Gene Database, 6601)

Genes (1):
SMARCD3

Link: http://www.ncbi.nlm.nih.gov/gene/6601
